Organism: Homo sapiens
Source: Harmonizome dataset TISSUES Text-mining Tissue Protein Expression Evidence Scores
Set type: tissue
Association: protein-tissue associations from automated text-mining of biomedical literature
Measurement: association by text-mining

Genes (196):
SLC6A4, FOS, GRIN2B, PVALB, DLGAP3, SMUG1, MAOA, MFGE8, BDNF, OPRM1, ADCY8, COMT, DRD2, CALB2, CALB1, ADCY1, GRIN2A, FMR1, COX5A, TH, ANKK1, HTR1A, TMEM245, SLC6A3, KCNK6,
UHMK1, CALY, DLG4, AKAP5, GRM5, GRIA1, ACD, PPP1R9B, CREB1, PTK7, SLITRK5, NTNG1, DRD4, TAGLN3, CNNM2, GRIK3, ERBIN, ARHGEF11, GAD2, DLGAP2, DTNBP1, PLPP6, GABRB2, GPS1, RPS4Y1,
DLGAP1, DLG3, SLC17A7, GRIN1, NTNG2, NPSR1, METTL13, GAD1, CCK, PDE10A, GRIK1, CHRNB4, DOCK11, MOBP, USP9Y, STEAP3, SLC1A1, APOBEC3A, FABP3, ADAMTS2, APOE, CLCA4, MT1H, PHIP, CNR1,
OXT, EIF2AK3, MPDZ, CDNF, CLCA2, IFNE, MT1F, SP6, TAC1, CRH, APOBEC3B, NPY, AMTN, PCLO, ZNF804A, CLDN11, RBFOX3, CHRNA3, CHRNA5, NMB, CALM3, CALM2, NRGN, CALM1, DBH,
SCN10A, EVC, CLCA1, UTY, PLXNA4, ICMT, MT1X, LEP, MT1G, CRMP1, CPLX1, BMAL1, PDYN, SST, EGR4, ROBO3, ADCY2, MT1E, QKI, RBM10, GLS, RAPGEF4, BPI, NTS, GRIA2,
GLUL, IFNA1, MBD1, OXTR, GRM2, PAX6, COL14A1, CPLX2, MAPK14, NCF4, GRM1, DYNLL1, GLS2, BHLHE40, PSENEN, EFNB3, PMP2, CACNA1C, SHKBP1, SLC6A2, BHLHE41, CHM, HCAR2, CHRM1, WAPL,
NR1D1, MED12, IL31, FEV, ATP6AP1, CTBS, BCAM, MTHFR, SLC25A20, TMEM132D, NTF3, NFASC, PENK, GFAP, EMX1, IRF5, EGR1, FANCL, ALDOA, IMPA1, LRP8, TARP, ROBO2, NRG1, PNOC,
ANKRD54, GRIK4, RAC2, C9orf72, IRF6, GCLM, MAPK3, SLITRK1, GRIA3, CHRNA4, TRPV1, CAMK2G, DISC1, CCL1, OPRK1, TRDN, HDAC11, ADAM12, SRCIN1, EGR3, HDAC5

Set: anterior cingulate cortex
That portion of the cingulate cortex which is located within the frontal lobe (the remainder being in the parietal lobe). It is believed to be involved in the processing of attention. (BRENDA Tissue and Enzyme Source Ontology, BTO_0004249)
